Relations of Homo sapiens SMARCD2 in MSigDB transcription factor motif sets, through Pathway Commons

SMARCD2 has its expression controlled by GCM1; GTF3A; HNF4A; ITGAL; SP1; TCF3.